# autosomal dominant intellectual developmental disorder 65

Organism: Rattus norvegicus
Source: Alliance of Genome Resources disease annotations
Evidence codes: IEA electronic annotation

An autosomal dominant intellectual developmental disorder characterized by delayed motor and speech acquisition, variably impaired intellectual development, and behavioral abnormalities that has material basis in heterozygous mutation in the KDM4B gene on chromosome 19p13.

Associated genes (1):
- Kdm4b (lysine demethylase 4B): implicated via orthology, IEA based on KDM4B (Hsa)

Identifier: DOID:0061038
Synonyms: autosomal dominant mental retardation 65; MRD65
Parent terms: is a autosomal dominant intellectual developmental disorder
